# hemoglobin beta binding

Organism: Mus musculus
Source: Gene Ontology annotations
Aspect: molecular function
Evidence codes: ISO sequence orthology

Binding to a hemoglobin beta chain.

Genes annotated directly (2):
- Hbb-b1 (hemoglobin, beta adult major chain): enables, ISO
- Hbb-b2 (hemoglobin, beta adult minor chain): enables, ISO

Identifier: GO:0031722
Parent terms: is a hemoglobin binding
